# rna polymerase activity

Organism: Homo sapiens
Source: Harmonizome dataset GO Molecular Function Annotations 2015
Set type: molecular function

Catalysis of the reaction: nucleoside triphosphate + RNA(n) = diphosphate + RNA(n+1); the synthesis of RNA from ribonucleotide triphosphates in the presence of a nucleic acid template. (Gene Ontology, GO_0034062)

Genes (41):
CRCP, CTDP1, MED20, MED21, POLA1, POLR1A, POLR1B, POLR1C, POLR1D, POLR1E, POLR1F, POLR1G, POLR1H, POLR2A, POLR2B, POLR2C, POLR2D, POLR2E, POLR2F, POLR2G, POLR2H, POLR2I, POLR2J, POLR2K, POLR2L,
POLR2M, POLR3A, POLR3B, POLR3C, POLR3D, POLR3F, POLR3G, POLR3GL, POLR3H, POLR3K, POLRMT, PRIM1, PRIM2, PRIMPOL, RPAP1, TERT

Link: http://amigo.geneontology.org/amigo/term/GO:0034062
